# carboxylic acid catabolic process

Organism: Sus scrofa
Source: Gene Ontology annotations
Aspect: biological process
Evidence codes: IBA biological aspect of ancestor; IEA electronic annotation

The chemical reactions and pathways resulting in the breakdown of carboxylic acids, any organic acid containing one or more carboxyl (-COOH) groups.

Genes annotated directly (3):
- PON2 (paraoxonase 2): involved in, IBA
- PON1 (paraoxonase 1): involved in, IBA; IEA
- ACADSB (acyl-CoA dehydrogenase short/branched chain): involved in, IEA

Further genes annotated to more specific terms (168):
A0A287ABJ1, A0A287ACB9, A0A5G2Q7V0, A0A8W4FFJ1, A0A8W4FFR2, A0A8W4FM77, AASS, ABAT, ABCD1, ABCD2, ABCD3, ABCD4, ABHD1, ABHD2, ABHD3, ACAD10, ACAD11, ACADL, ACADM, ACADS, ACADVL, ACAT1, ACMSD, ACOT8, ACOX1,
ACOX2, ACOX3, ACOXL, ACSF3, ADTRP, AFMID, AGXT, AGXT2, AKR1A1, ALDH18A1, ALDH1L1, ALDH1L2, ALDH4A1, ALDH5A1, ALDH6A1, ALDH7A1, AMDHD1, AMDHD2, AMT, ASRGL1, ASS1, AUH, BCAT1, BCAT2, BCKDHA,
BCKDHB, BDH2, BLMH, CBS, CDO1, CES1, CHKB, CPT1A, CPT1B, CPT1C, CPT2, CROT, CRYL1, CYP26A1, CYP26B1, CYP26C1, CYP2W1, DAO, DBT, DCXR, DDAH1, DDO, DECR1, DECR2, DHTKD1,
DLD, DPEP1, DPEP2, ECH1, ECHS1, ECI1, ECI2, EHHADH, ETFB, FAAH, FAH, FTCD, GCAT, GCDH, GCSH, GLDC, GLS, GLS2, GLUD1, GLYATL2, GNPDA1, GNPDA2, GOT1, GOT2, GPT,
GPT2, GSTZ1, HAAO, HACL1, HADH, HADHA, HADHB, HAL, HAO1, HDC, HGD, HIBADH, HIBCH, HMGCL, HMGCLL1, HOGA1, HPD, HSD17B10, HSD17B4, IDO1, IDO2, IVD, KMO, KYNU, LDHA,
LDHB, LDHC, LDHD, LOC100515508, LOC100736962, LPIN2, LPIN3, MCCC2, MTHFS, MTLN, MTRR, NOS1, NOS2, NOS3, NPL, OAT, OTC, PAH, PCCA, PCCB, PEX2, PHYH, PIPOX, PPARD, PPM1K,
PPP1R16A, PRODH, PRODH2, PYCR2, PYCR3, QPRT, RENBP, RIMKLA, RIMKLB, SDSL, SLC16A3, SLC25A44, SORD, TAT, TDH, TDO2, THA1, UROC1

Identifier: GO:0046395
Synonyms: carboxylic acid breakdown; carboxylic acid catabolism; carboxylic acid degradation
Parent terms: is a carboxylic acid metabolic process; is a small molecule catabolic process
Child terms with annotated genes: sulfur amino acid catabolic process (5); aromatic amino acid catabolic process (19); branched-chain amino acid catabolic process (19); N-acetylneuraminate catabolic process (5); leukotriene catabolic process (2); dicarboxylic acid catabolic process (14); monocarboxylic acid catabolic process (72); proteinogenic amino acid catabolic process (82); non-proteinogenic amino acid catabolic process (11)
